# PMC4693271 F1

Organism: Homo sapiens
Source: Enrichr library PFOCR Pathways 2023
Set type: genes read from a pathway figure of a published paper
Resource: https://pfocr.wikipathways.org/

Genes (9):
- IRF3 (interferon regulatory factor 3)
- MAL (mal, T cell differentiation protein (MAL blood group))
- MYD88 (MYD88 innate immune signal transduction adaptor)
- RELB (RELB proto-oncogene, NF-kB subunit)
- TAB2 (TGF-beta activated kinase 1 (MAP3K7) binding protein 2)
- TAB3 (TGF-beta activated kinase 1 (MAP3K7) binding protein 3)
- TLR4 (toll like receptor 4)
- TRAF3 (TNF receptor associated factor 3)
- TRAF6 (TNF receptor associated factor 6)

Study: PMC4693271
